Organism: Bos taurus
Source: Gene Ontology annotations
Aspect: cellular component
Evidence codes: IEA electronic annotation

Genes annotated directly (1):
- ICAM5 (intercellular adhesion molecule 5): located in, IEA

GO term: uropod membrane
The portion of the plasma membrane surrounding a uropod.
Identifier: GO:0031259
Synonyms: uropodium membrane
Parent terms: is a cell projection membrane; is a cell trailing edge membrane; part of uropod
